Organism: Homo sapiens
Source: Harmonizome dataset PFOCR Pathway Figure Associations 2023
Set type: pathway

Genes (49):
ACTA2, ACTB, ACTG2, ANK2, BCAR1, CDC42, CFL1, CRK, CRKL, CTTN, DIAPH1, DIAPH2, DIAPH3, DMD, DOCK1, DOCK2, DOCK3, DOCK4, EZR, FLNA, FYN, GSN, KIT, LCK, LYN,
MARCKS, PTK2, PTK2B, RAC1, RAC2, RAC3, RHO, RHOA, RHOB, RHOC, SPTA1, SRC, TIAM1, TIAM2, VASP, VAV1, VAV2, VAV3, VCL, WAS, WASF1, WASL, WIPF2, YES1

Set: PMC2822851__F1
Signal transduction pathway from integrin receptors to actin cytoskeleton (Pathway Figure Optical Character Recognition, )
Study: PMC2822851
Link: https://pfocr.wikipathways.org/figures/PMC2822851__F1.html
